Organism: Homo sapiens
Source: Harmonizome dataset HMDB Metabolites of Enzymes
Set type: metabolite
Association: protein-metabolite associations by manual literature curation
Measurement: association by literature curation

Genes (34):
PNPLA3, PNLIPRP2, PNLIP, PNLIPRP1, LIPF, APOA1, P4HB, APOE, LIPA, CPT1A, CPT2, PNPLA4, SLC27A1, MOGAT3, CEL, LIPG, APOA4, CES1, MTTP, MGLL, LPL, DGAT1, CETP, LIPC, PLB1,
APOB, DGAT2, MOGAT2, MOGAT1, CD36, APOA5, APOC3, CPT1B, LIPE

Gene list: TG(20:3n6/22:2(13Z,16Z)/20:3n6)
Link: http://www.hmdb.ca/metabolites/HMDB53893
